creatinine metabolic process
Xenopus laevis, Gene Ontology annotations

The chemical reactions and pathways involving creatinine, 2-amino-1,5-dihydro-1-methyl-4H-imidazol-4-one, an end product of creatine metabolism and a normal constituent of urine.

Identifier: GO:0046449
Synonyms: creatinine metabolism
Parent terms: is a lactam metabolic process
Aspect: biological process
Evidence codes: ISS sequence or structural similarity

Genes annotated directly (1):
- slc16a12.S (solute carrier family 16 member 12 S homeolog): acts upstream of or within, ISS
